# fetal akinesia deformation sequence syndrome 2

Organism: Mus musculus
Source: Alliance of Genome Resources disease annotations
Evidence codes: IEA electronic annotation

A fetal akinesia deformation sequence that has material basis in homozygous or compound heterozygous mutation in the RAPSN gene on chromosome 11p11.2.

Associated genes (1):
- Rapsn (receptor-associated protein of the synapse): implicated via orthology, IEA based on RAPSN (Hsa)

Identifier: DOID:0111378
Synonyms: FADS2; fetal akinesia deformation sequence 2
Parent terms: is a autosomal recessive disease; is a fetal akinesia deformation sequence syndrome
